# muscle cell of A1-7 lateral transverse muscle 4

Organism: Drosophila melanogaster
Source: FlyBase phenotype annotations (phenotypic class, or the anatomical structure affected)

Any muscle cell (FBbt:00005074) that is part of some A1-7 lateral transverse muscle 4 (FBbt:00058456).

Genes whose perturbation gives this phenotype (2):
- cdm (cadmus): cdm<BG02608> PMID:14602676; cdm<unspecified> PMID:14602676
- Poxm (Pox meso): Poxm<R361> PMID:17942482

Further genes annotated to more specific terms (2):
- Dr (Drop)
- numb (numb)

Identifier: FBbt:00000630
Synonyms: A1-7 LT4 cell; A1-7 pet4 cell; muscle cell of A1-7 pleural external transverse 4
Parent terms: is a A1-7 lateral transverse muscle cell; is a muscle cell of lateral transverse muscle 4; part of A1-7 lateral transverse muscle 4
Child terms with annotated genes: muscle cell of abdominal 1 lateral transverse muscle 4 (2); muscle cell of abdominal 2 lateral transverse muscle 4 (2); muscle cell of abdominal 3 lateral transverse muscle 4 (2); muscle cell of abdominal 4 lateral transverse muscle 4 (2); muscle cell of abdominal 5 lateral transverse muscle 4 (2); muscle cell of abdominal 6 lateral transverse muscle 4 (2); muscle cell of abdominal 7 lateral transverse muscle 4 (2)
